# ribophagy

Organism: Macaca mulatta
Source: Gene Ontology annotations
Aspect: biological process
Evidence codes: IBA biological aspect of ancestor

The selective degradation of mature ribosomes by macroautophagy.

Genes annotated directly (1):
- RB1CC1 (RB1 inducible coiled-coil 1): involved in, IBA

Identifier: GO:0034517
Parent terms: is a macroautophagy
